nucleus organization (GO:0006997)
Caenorhabditis elegans, WormEnrichr library Coexpression Predicted GO Biological Process 2018

Set type: genes predicted for the term from their co-expression with genes already linked to it

Genes (175):
act-2, ama-1, ani-1, apc-1, apc-17, apr-1, arid-1, aspm-1, athp-2, atm-1, capg-2, ccar-1, cdc-25.1, cdk-1, cdk-2, cid-1, cku-70, cmtr-1, cpb-3, cpsf-1, crml-1, ctf-4, cup-5, cyk-4, czw-1,
ddx-17, dna-2, dpy-28, drp-1, drsh-1, dsh-2, efl-1, eftu-2, emb-5, ergo-1, eri-1, F25G6.9, fzy-1, gip-1, gld-3, gld-4, glp-1, gon-14, gon-4, hat-1, hcf-1, hcp-1, hcp-6, him-1, him-17,
hira-1, hrde-1, hsr-9, icp-1, ifet-1, imb-2, imb-3, ints-1, ints-2, isw-1, K12D12.5, kin-4, klp-19, lag-1, let-711, lex-1, lin-13, lin-35, lin-5, math-33, mcd-1, mcm-10, mcm-4, mcm-7, meg-1,
meg-2, meg-3, meg-4, mel-28, mes-1, mes-4, met-2, mre-11, mrp-7, msh-2, msh-6, mtr-4, mus-101, mut-7, nasp-2, nfi-1, nmy-2, nop-1, npp-10, npp-11, npp-14, npp-15, npp-19, npp-21, npp-3,
npp-5, npp-6, npp-8, ntl-2.2, orc-1, paa-1, pam-1, par-4, pash-1, patr-1, pcn-1, pgap-1, pig-1, plk-1, pold-1, pole-1, prp-19, prp-8, psme-4, rae-1, rcor-1, rga-3, rgr-1, rict-1, rnr-1,
rod-1, rpa-1, rpn-2, scc-1, scc-2, scc-3, sep-1, sftb-1, sin-3, slc-17.2, smc-4, smgl-2, spd-2, spd-5, spt-16, spt-5, srgp-1, sup-17, sur-2, swsn-2.2, T16G12.6, tba-1, tba-2, tbc-2, tbcd-1,
tftc-3, tim-1, tlk-1, top-2, uba-1, uba-2, ubq-1, ubr-5, ufd-3, ulp-1, ulp-2, unc-40, usip-1, usp28, wapl-1, wee-1.3, xpo-1, xpo-7, Y57A10A.31, zen-4, zif-1, ZK524.4, zwl-1, zyg-12, zyg-9
